Organism: Bos taurus
Source: Gene Ontology annotations
Aspect: biological process
Evidence codes: IEA electronic annotation; ISS sequence or structural similarity

Genes annotated directly (3):
- C1QBP: involved in, ISS; IEA
- CR2: involved in, IEA
- SUSD4 (sushi domain containing 4): involved in, IEA

Further genes annotated to more specific terms (9):
- C3
- IL1B (interleukin 1 beta)
- S100B (S100 calcium binding protein B)
- CLU (clusterin)
- VSIG4 (V-set and immunoglobulin domain containing 4)
- CD46 (CD46 molecule)
- LOC616002 (membrane cofactor protein)
- C4BPA
- SERPING1 (serpin family G member 1)

GO term: regulation of complement activation
Any process that modulates the frequency, rate or extent of complement activation.
Identifier: GO:0030449
Synonyms: regulation of complement cascade
Parent terms: is a regulation of immune effector process; is a regulation of humoral immune response
Regulates: regulates complement activation
Child terms with annotated genes: regulation of complement activation, lectin pathway (1); regulation of activation of membrane attack complex (2); regulation of complement activation, classical pathway (3); regulation of complement activation, alternative pathway (1); negative regulation of complement activation (6); positive regulation of complement activation (3)
